GO term: purine nucleoside monophosphate catabolic process
Species: Mus musculus
Database: Gene Ontology annotations
Description: The chemical reactions and pathways resulting in the breakdown of purine nucleoside monophosphate, a compound consisting of a purine base linked to a ribose or deoxyribose sugar esterified with phosphate on the sugar.
Identifier: GO:0009128
Synonyms: purine nucleoside monophosphate breakdown; purine nucleoside monophosphate catabolism; purine nucleoside monophosphate degradation
Parent terms: is a nucleoside monophosphate catabolic process; is a purine nucleoside monophosphate metabolic process
Child terms with annotated genes: purine ribonucleoside monophosphate catabolic process (16); purine deoxyribonucleoside monophosphate catabolic process (12)
Aspect: biological process
Evidence codes: IMP mutant phenotype

Genes annotated directly (1):
- Nt5c1a (5'-nucleotidase, cytosolic IA): acts upstream of or within, IMP PMID:21873433

Further genes annotated to more specific terms (16):
Ada Ampd3 Dnph1 Gda Gmpr2 Hprt1 Nt5c Nt5c1b Nt5c2 Nt5e Nt5m Pnp Uox Urad Urah Xdh
